Organism: Homo sapiens
Source: miEAA, miRWalk Pathways mature

microRNAs (1):
hsa-miR-26b-5p

microRNA set: P02750 Lipoate biosynthesis
